# Alpers-Huttenlocher syndrome

Organism: Rattus norvegicus
Source: Alliance of Genome Resources disease annotations
Evidence codes: IAGP association of genotype and phenotype; IEA electronic annotation

A mitochondrial DNA depletion syndrome that is characterized by a clinical triad of psychomotor retardation, intractable epilepsy, and liver failure in infants and young children, and has material basis in autosomal recessive inheritance of homozygous or compound heterozygous mutation in the nuclear gene encoding mitochondrial DNA polymerase gamma (POLG) on chromosome 15q26.

Associated genes (2):
- Aqp4 (aquaporin 4): marker via orthology, IEA based on AQP4 (Hsa)
- Polg (DNA polymerase gamma, catalytic subunit): implicated via orthology, IEA based on MIP1 (Sce), POLG (Hsa), PolG1 (Dme); IEA based on POLG (Hsa) | implicated, IAGP PMID:20142534

Identifier: DOID:0080122
Synonyms: Alper's disease; Alper's syndrome; Alper disease; Alpers' disease or gray-matter degeneration; Alpers diffuse degeneration of cerebral gray matter with hepatic cirrhosis; Alpers disease
Parent terms: is a autosomal recessive disease; is a mitochondrial DNA depletion syndrome; is a cerebral degeneration; is a liver cirrhosis; is a mitochondrial encephalomyopathy; is a Demyelinating Autoimmune Diseases, CNS
